Breast_Kote-Jarai06_200genes_BRCA1
Homo sapiens, GeneSigDB

Table 2A (Top 200 BRCA1 genotype predictor genes: SVM)

Tissue: Breast
Study organism: Human
Platform: Custom cDNA Array
Source paper: PMID 16818684, Table2a1

Genes (139):
- OCIAD2 (OCIA domain containing 2)
- DIPK2A (divergent protein kinase domain 2A)
- TAOK2 (TAO kinase 2)
- STAT5B (signal transducer and activator of transcription 5B)
- SHPK (sedoheptulokinase)
- CTCFL (CCCTC-binding factor like)
- ZNF652 (zinc finger protein 652)
- MARVELD2 (MARVEL domain containing 2)
- FCN1 (ficolin 1)
- SNTB2 (syntrophin beta 2)
- ALDH9A1 (aldehyde dehydrogenase 9 family member A1)
- CENPC (centromere protein C)
- ATG10 (autophagy related 10)
- SLC6A16 (solute carrier family 6 member 16)
- TIA1 (TIA1 cytotoxic granule associated RNA binding protein)
- CHST14 (carbohydrate sulfotransferase 14)
- TENT2 (terminal nucleotidyltransferase 2)
- VPS45 (vacuolar protein sorting 45 homolog)
- PICALM (phosphatidylinositol binding clathrin assembly protein)
- RABGAP1L (RAB GTPase activating protein 1 like)
- STXBP5 (syntaxin binding protein 5)
- KIF14 (kinesin family member 14)
- HERC2 (HECT and RLD domain containing E3 ubiquitin protein ligase 2)
- OSGIN1 (oxidative stress induced growth inhibitor 1)
- ANKHD1-EIF4EBP3 (ANKHD1-EIF4EBP3 readthrough)
- MPP7 (MAGUK p55 scaffold protein 7)
- ARL6IP6 (ARF like GTPase 6 interacting protein 6)
- FGF1 (fibroblast growth factor 1)
- LYRM7 (LYR motif containing 7)
- ODAD3 (outer dynein arm docking complex subunit 3)
- IL15RA (interleukin 15 receptor subunit alpha)
- GIGYF2 (GRB10 interacting GYF protein 2)
- SRSF11 (serine and arginine rich splicing factor 11)
- NFIA (nuclear factor I A)
- CA5B (carbonic anhydrase 5B)
- RHOBTB1 (Rho related BTB domain containing 1)
- RNF214 (ring finger protein 214)
- SKIC8 (SKI8 subunit of superkiller complex)
- RNF8 (ring finger protein 8)
- GBX2 (gastrulation brain homeobox 2)
- PLVAP (plasmalemma vesicle associated protein)
- NAA15 (N-alpha-acetyltransferase 15, NatA auxiliary subunit)
- MELK (maternal embryonic leucine zipper kinase)
- MS4A8 (membrane spanning 4-domains A8)
- SERHL (serine hydrolase like (pseudogene))
- ZNF493 (zinc finger protein 493)
- PDIK1L (PDLIM1 interacting kinase 1 like)
- CCDC70 (coiled-coil domain containing 70)
- KAT8 (lysine acetyltransferase 8)
- FBXL12 (F-box and leucine rich repeat protein 12)
- ETNK2 (ethanolamine kinase 2)
- SLC6A15 (solute carrier family 6 member 15)
- CYP4F11 (cytochrome P450 family 4 subfamily F member 11)
- ZNF253 (zinc finger protein 253)
- MTRES1 (mitochondrial transcription rescue factor 1)
- MRPL13 (mitochondrial ribosomal protein L13)
- SPOCK1 (SPARC (osteonectin), cwcv and kazal like domains proteoglycan 1)
- RIC1 (RIC1 partner of RAB6A GEF complex)
- ATM (ATM serine/threonine kinase)
- ARSG (arylsulfatase G)
- GDAP1L1 (ganglioside induced differentiation associated protein 1 like 1)
- AHCYL2 (adenosylhomocysteinase like 2)
- CFAP61 (cilia and flagella associated protein 61)
- ZNF146 (zinc finger protein 146)
- DCAF6 (DDB1 and CUL4 associated factor 6)
- SPIDR (scaffold protein involved in DNA repair)
- KLHL11 (kelch like family member 11)
- MMP19 (matrix metallopeptidase 19)
- RSBN1L (round spermatid basic protein 1 like)
- PROZ (protein Z, vitamin K dependent plasma glycoprotein)
- UBE2H (ubiquitin conjugating enzyme E2 H)
- NAA20 (N-alpha-acetyltransferase 20, NatB catalytic subunit)
- TTC3 (tetratricopeptide repeat domain 3)
- RAB22A (RAB22A, member RAS oncogene family)
- UCHL5 (ubiquitin C-terminal hydrolase L5)
- KIN (Kin17 DNA and RNA binding protein)
- NMRK1 (nicotinamide riboside kinase 1)
- SETMAR (SET and mariner transposase domain methyltransferase)
- TGFBR1 (transforming growth factor beta receptor 1)
- ARHGAP32 (Rho GTPase activating protein 32)
- ERMARD (ER membrane associated RNA degradation)
- SCFD2 (sec1 family domain containing 2)
- TMEM132D (transmembrane protein 132D)
- LNPEP (leucyl and cystinyl aminopeptidase)
- LHFPL3 (LHFPL tetraspan subfamily member 3)
- TRIM11 (tripartite motif containing 11)
- PPP1R3F (protein phosphatase 1 regulatory subunit 3F)
- ZNF630 (zinc finger protein 630)
- LYPD5 (LY6/PLAUR domain containing 5)
- CUL3 (cullin 3)
- ACOX3 (acyl-CoA oxidase 3, pristanoyl)
- SMG1 (SMG1 nonsense mediated mRNA decay associated PI3K related kinase)
- TPST1 (tyrosylprotein sulfotransferase 1)
- NDUFV2 (NADH:ubiquinone oxidoreductase core subunit V2)
- LTV1 (LTV1 ribosome biogenesis factor)
- ZNF70 (zinc finger protein 70)
- QDPR (quinoid dihydropteridine reductase)
- PHACTR2 (phosphatase and actin regulator 2)
- RAD1 (RAD1 checkpoint DNA exonuclease)
- NAA25 (N-alpha-acetyltransferase 25, NatB auxiliary subunit)
- NOX5 (NADPH oxidase 5)
- BACH2 (BACH transcriptional regulator 2)
- CDKAL1 (CDKAL1 threonylcarbamoyladenosine tRNA methylthiotransferase)
- PPP2R5B (protein phosphatase 2 regulatory subunit B'beta)
- PTAR1 (protein prenyltransferase alpha subunit repeat containing 1)
- RFNG (RFNG O-fucosylpeptide 3-beta-N-acetylglucosaminyltransferase)
- TTPAL (alpha tocopherol transfer protein like)
- SLC8A2 (solute carrier family 8 member A2)
- LOX (lysyl oxidase)
- MYOZ3 (myozenin 3)
- CEP20 (centrosomal protein 20)
- AGPS (alkylglycerone phosphate synthase)
- NSRP1 (nuclear speckle splicing regulatory protein 1)
- GPR161 (G protein-coupled receptor 161)
- RNF138 (ring finger protein 138)
- ADNP (activity dependent neuroprotector homeobox)
- AKAP17A (A-kinase anchoring protein 17A)
- CD14 (CD14 molecule)
- PLA1A (phospholipase A1 member A)
- ZNF678 (zinc finger protein 678)
- ZNF91 (zinc finger protein 91)
- GFPT1 (glutamine--fructose-6-phosphate transaminase 1)
- ARL4D (ARF like GTPase 4D)
- CGRRF1 (cell growth regulator with ring finger domain 1)
- KIAA1217 (KIAA1217)
- MFNG (MFNG O-fucosylpeptide 3-beta-N-acetylglucosaminyltransferase)
- BPNT1 (3'(2'), 5'-bisphosphate nucleotidase 1)
- CORO2A (coronin 2A)
- PLEKHA2 (pleckstrin homology domain containing A2)
- CXCR4 (C-X-C motif chemokine receptor 4)
- ZFP28 (ZFP28 zinc finger protein)
- CCNH (cyclin H)
- PAPSS1 (3'-phosphoadenosine 5'-phosphosulfate synthase 1)
- ZNF217 (zinc finger protein 217)
- OLIG2 (oligodendrocyte transcription factor 2)
- YWHAZ (tyrosine 3-monooxygenase/tryptophan 5-monooxygenase activation protein zeta)
- TM4SF18 (transmembrane 4 L six family member 18)
- KHSRP (KH-type splicing regulatory protein)
- NLK (nemo like kinase)
